microRNA: hsa-miR-548a-3p
Species: Homo sapiens
Database: DIANA-TarBase v9

Targets supported by HITS-CLIP (64):
ADNP, BMPR1A, BRINP3, BUB3, CDK5R1, CEP85L, CNTNAP5, CPEB3, DACH2, DENR, DNAJC1, EIF3J, ENSG00000203546, FAM117B, FAM222B, FHOD3, FOXJ3, FZD3, GLRX3, GNAQ, HEATR5A, HLF, HMBOX1, KLF6, KPNA4,
MACF1, MAPK9, MBNL1, MORF4L1, MYT1L, NAB1, NDFIP2, NDUFS1, NRXN1, PAIP2, PCSK2, PDE4B, PDIK1L, PGAP1, PHF6, PIK3CA, PLXNA2, PRRC1, PTK2, RAB10, RAB6D, RHOB, RHOBTB3, RYR2, SF3B1,
SLC19A2, SLC4A10, SNX14, SOX9, TGFBRAP1, TSNAX, TTC19, TUBB2A, TUFT1, YTHDC2, ZDHHC20, ZFHX4, ZNF280C, ZNF462

Targets supported by Microarrays (1):
MGMT

Targets supported by PAR-CLIP (14):
- KRAS (KRas proto-oncogene, GTPase)
- SEPTIN2 (septin 2)
- ZNF260 (zinc finger protein 260)
- KLHL15 (kelch like family member 15)
- IGF2BP2 (insulin like growth factor 2 mRNA binding protein 2)
- PCBP1 (poly(rC) binding protein 1)
- ARF1 (ARF GTPase 1)
- ARRDC3 (arrestin domain containing 3)
- SETD1B (SET domain containing 1B, histone lysine methyltransferase)
- PHLPP2 (PH domain and leucine rich repeat protein phosphatase 2)
- MCRIP1 (MAPK regulated corepressor interacting protein 1)
- CAMSAP1 (calmodulin regulated spectrin associated protein 1)
- INSIG1 (insulin induced gene 1)
- CDC5L (cell division cycle 5 like)
